Gene list: Cardiovascular Pathology
Species: Homo sapiens
Database: Harmonizome dataset DisGeNET Gene-Disease Associations
Link: https://www.disgenet.org/browser/0/1/0/C0741949
Set type: disease
Association: gene-disease associations curated from genetic association studies
Measurement: genetic association by data aggregation from genome-wide association and other genetic association studies

Genes (22):
EFEMP2, GPER1, NOS3, LGALS3, MMP9, ACE, TNFRSF11B, ADIPOQ, REN, POSTN, RPS19, NOS2, NR3C2, CTSB, NT5E, GPR18, TCP1, NOS1, COL18A1, SLC6A4, CAMK2D, TSPO
